microRNA: hsa-miR-2116-3p
Species: Homo sapiens
Database: ENCORI (starBase), predicted sites supported by Argonaute CLIP-seq

Targets (718):
ABCB8 ABHD2 ABI2 AC004223.3 AC107871.1 AC108488.2 ACER3 ACO1 ACOX1 ACVR1B ADCY6 ADGRG6 ADIPOR2 AGO1 AGO4 AGPAT5 AGPS AGTRAP AIF1L AKAP8 AL135905.2 AL358472.7 ALCAM ALDH1A2 ALDH3A2
AMDHD2 AMOT AMOTL2 ANGEL1 ANKFY1 ANKRD52 AP1S1 AP5B1 AQP3 ARAF ARFGAP3 ARFGEF3 ARHGEF10L ARIH2 ARL10 ARL6IP1 ARL8B ARRDC4 ATF5 ATP11B ATP13A3 ATP1A2 ATP2B1 ATP6V1D ATP6V1H
ATP8B2 ATP9A ATXN1L ATXN2L AZIN1 BAHD1 BAP1 BASP1 BBC3 BCL11A BCL2L2-PABPN1 BET1 BICD1 BNIP1 BOD1 BORA BRWD1 BTBD10 C1orf116 C1orf216 C22orf39 C2CD2L CA12 CAB39 CACUL1
CALML4 CAMK2G CAMSAP1 CAMTA2 CARHSP1 CAVIN1 CBL CBX7 CBX8 CCDC47 CCDC88C CCNF CCNT1 CCSAP CCT3 CDC37L1 CDK2 CDKN1B CELF1 CELSR3 CENPO CFD CHCHD1 CHD2 CHD3
CHD5 CHML CHRNB2 CHURC1 CLDN12 CLDN7 CLOCK CMTM6 CNOT9 CNPPD1 CNTN2 COL1A1 COLGALT1 CORO1C CPD CPLX2 CPNE8 CRCP CREB5 CREBZF CRTC3 CSF1 CSF3 CSNK1A1 CSNK1G1
CSRP1 CTDSP1 CTDSP2 CTNNB1 CTSB CTSL CUL4A CXCL14 CYB561 CYTH1 CYTH3 DAB2 DBNL DCAF16 DCAF6 DCP2 DDB1 DDX42 DEGS1 DENND11 DENND4B DGCR2 DHX33 DIAPH1 DIRAS2
DLAT DLG2 DMTF1 DNAJC25-GNG10 DOT1L DPP8 DST DSTYK DTX4 DUSP4 DVL3 DYNC1LI2 DYNLL2 EDEM3 EFHD2 EFNA5 EGR2 EI24 EIF2AK2 EIF4B EIF4E3 EIF4EBP2 EIF4G3 EIF5 ELOVL6
EMC1 ENO2 ENSA ENTPD4 ENTR1 EP300 EPAS1 ERLIN2 ERMP1 ERO1A ETF1 ETV3 EYA4 EZH1 FADS1 FADS2 FAM111B FAM114A1 FAM168B FAM20B FAM219A FAM3C FAM47E-STBD1 FBXL14 FBXL19
FBXW11 FEN1 FGFR1 FHIP2B FKBP14 FNDC3A FNTA FOSL2 FOXK1 FRAT2 FRMD4A FZD7 GAB1 GABARAPL1 GABPA GABPB2 GATAD1 GATAD2B GFPT1 GIGYF1 GIMAP6 GINS1 GJC1 GLIPR2 GLYR1
GNAI3 GNG10 GNG7 GNPDA1 GPR157 GPR161 GRSF1 GSE1 GSK3B GSTCD GSTM3 GTF2A1 H1-0 HAUS6 HDGF HDIP1 HERC3 HILPDA HIPK2 HIPK3 HIRA HMGA2 HNRNPA1 HNRNPH1 HNRNPH2
HNRNPU HNRNPUL2 HOMER1 HTD2 HUS1 HYCC2 IBA57 ICMT IER2 IFFO1 IFFO2 IGF2BP1 IGFBP4 IGSF8 IHH IL13RA1 ILK INHBE INO80D INO80E INPP5A INSR IPO5 IPO9 IQCE
IRAK1 IRAK2 IRGQ IST1 ITGB3 ITPRIPL2 JPT2 KCMF1 KCNE4 KCTD20 KIAA1143 KIDINS220 KIF11 KIF1A KIF1B KIF1C KIRREL1 KLHL12 KLHL24 KMT2A KMT5B KPNA6 LARP1 LDLR LEPROT
LIMD1 LIPA LIX1L LMBRD1 LMO4 LNPEP LONRF2 LPIN3 LPP LRATD2 LRIG2 LRRC20 LRRC58 LRRFIP1 LTA4H MAFK MAN2A2 MANBAL MAP1A MAP3K11 MAP3K12 MAP4K4 MAPK1IP1L MAPKAPK3 MARK2
MBD1 MBD6 MBNL1 MBP MCFD2 MDM4 MEAK7 MECOM MED28 MED29 MEGF9 MEPCE MESD METTL2A METTL2B MGA MGRN1 MIDEAS MIGA1 MLEC MOB1A MOSMO MRPL57 MRPS25 MRTO4
MTAP MTCH2 MTCL2 MTFR1 MTHFD2 MTMR12 MTMR3 MTR MTURN MTUS1 MYB MYLK MYPOP NAAA NAB1 NABP1 NABP2 NALF2 NAT9 NAV1 NCR3LG1 NDC1 NDST1 NEK9 NEMP1
NF2 NFAT5 NFATC2IP NIPAL3 NLGN2 NLK NMNAT2 NOLC1 NOP9 NOVA2 NR1D2 NR3C1 NT5E NTRK2 NUDT16 NUFIP2 OLA1 OTUD7B OXCT1 PABPN1 PACC1 PALD1 PBX1 PCCB PCNP
PCYOX1 PDAP1 PDCD10 PDCD4 PDE7A PDPR PDXK PEA15 PEAK1 PEG10 PERP PFAS PFKM PGK1 PHF12 PHF13 PIK3CB PIK3R1 PIM1 PIP4K2B PISD PITPNA PKNOX2 PLEKHA2 PLP2
PLPP6 PLXNA2 POGK POLDIP3 POLR2J2 POM121 POM121C POMT2 POPDC1 POU2F1 PPARA PPFIA3 PPP1R16B PPP1R37 PPP1R3B PPP2R5A PPT1 PRKAA1 PRKAA2 PRKCB PRKDC PROX1 PRRT2 PSMB3 PSMB6
PSMD11 PTGR3 PTK7 PTP4A1 PUM1 PURB PYCR3 PYGO2 QKI RAB11FIP1 RAB11FIP4 RAB12 RAB29 RAB3B RAB6A RAB9A RACGAP1 RAD23B RALA RANBP6 RASGEF1A RASSF2 RBM12B RC3H2 RCAN1
REEP5 REL RETREG3 RFFL RGP1 RLIM RMND5A RNASEH1 RNASEH2C RNF121 RNF125 RNF157 RNF216 ROCK2 RPL37 RPL7L1 RPP14 RPRML RRAGC RRM2 RRP7A RSL1D1 RTL10 RTL6 RUSF1
SAMD4A SAR1A SBNO1 SCAMP5 SCN2A SCN8A SCYL1 SEC22C SELENOI SENP3 SENP5 SEPHS2 SEPTIN2 SERBP1 SERPINE1 SESN3 SET SETD7 SF3B3 SGPP1 SH2D3C SH3BP2 SIAE SIAH2 SIK1
SIK2 SIK3 SIKE1 SIRAL2 SLAIN2 SLC16A3 SLC1A3 SLC20A2 SLC25A30 SLC25A40 SLC2A13 SLC2A3 SLC30A10 SLC31A1 SLC35B4 SLC35D1 SLC35F1 SLC38A2 SLC39A1 SLC39A14 SLC6A17 SLC6A9 SLC7A1 SLC7A11 SLC7A2
SMAD9 SMARCC1 SMARCD1 SMARCD2 SMG5 SMG7 SMIM13 SMNDC1 SMOC1 SMUG1 SMURF2 SNX11 SNX30 SOD2 SOX2 SOX9 SP1 SPINT2 SPOCK1 SPOPL SPRING1 SPTLC2 SREBF2 SREK1 SREK1IP1
SRF ST3GAL5 STARD7 STBD1 STK39 STMN4 STMP1 STX6 SUMO1 SUN2 SV2B SYNGR1 SYNPO2L SYT16 SYVN1 SZRD1 TBC1D14 TBC1D16 TBC1D24 TEAD1 TECPR1 TENT4A TENT4B TENT5A TET3
TFAM THRA THSD4 TIMM10B TIMM17B TIMP2 TIMP3 TLE3 TM2D3 TMCC3 TMEM100 TMEM120B TMEM129 TMEM132A TMEM164 TMEM170A TMEM178B TMEM250 TMEM43 TMEM44 TMTC3 TNIP1 TNPO1 TNPO2 TNRC6B
TNS1 TOMM70 TP53INP1 TP53INP2 TRAF2 TRAM2 TRAPPC10 TRIB1 TRIM11 TRIM25 TRIM56 TRIM65 TRIM68 TRIQK TSPAN14 TSPAN9 TTC8 TTPAL TUB TUBGCP5 TXNIP U2AF1 UBE2D3 UBE2H UBE2N
UBFD1 UBTF UBXN2B UBXN7 UNC13B UNKL USP12 USP14 USP31 USP9X UTP23 UTP3 VAT1 VAV2 VEZF1 VMA12 VMP1 VPS35L VTA1 WDR11 WDR26 WDR36 WIPF1 WIPF2 XIAP
XPNPEP3 XPO4 YIPF3 YKT6 YPEL2 YWHAG YWHAZ ZBTB18 ZBTB21 ZBTB33 ZBTB4 ZBTB40 ZBTB43 ZBTB44 ZBTB6 ZC3H12C ZC3H7B ZCCHC17 ZDHHC18 ZFP14 ZFP90 ZFP91 ZFX ZFYVE21 ZFYVE9
ZKSCAN1 ZMAT2 ZNF146 ZNF160 ZNF267 ZNF367 ZNF37A ZNF462 ZNF48 ZNF496 ZNF609 ZNF619 ZNF621 ZNF772 ZNF791 ZNF805 ZYG11A ZYG11B
